GATAD2B (GATA zinc finger domain containing 2B)
Homo sapiens, ChEA3 tissue library, brain

Content: genes co-expressed with the factor in samples of this tissue

Co-expressed genes (300):
CEP170, SPEN, NCAM1, ADD2, POGZ, CLASP1, SEPTIN3, KIDINS220, ZEB2, KIF1B, DDX17, NFAT5, NUDT3, TTC3, NR2C2, OGA, TP53BP1, KIF21B, MTCL2, RP3-403A15.5, UBR4, TANC2, NBEA, OGT, ZNF445,
HECTD4, BMPR2, NOVA2, AMER2, CLASP2, TCF4, SETD5, ARHGEF7, GSK3B, CAMSAP2, RP11-206L10.2, SLC4A8, PRRC2B, PTPRS, SMG1, ATP9A, DPYSL2, NTRK3, UNC79, LRRTM2, MED13L, ARHGAP21, GRIA1, MATR3, WNK1,
CPEB4, RALGPS1, LSAMP, MTSS1, GTF2IP4, NF1, NSD3, DDX6, ABI2, BRAF, GPATCH2L, IGLON5, CELSR3, KMT2C, RABGAP1L, TMEM178B, ATCAY, RBFOX2, CDK5R1, NYNRIN, KMT2E, DCX, ARL10, KMT2D, CHD6,
ZNF292, PUM2, ZKSCAN8, MAP1B, SHANK2, ZNF704, SCN3A, AKT3, ANK2, OBSCN, CELF2, SRCAP, WDFY3, RPS6KL1, PHC3, FLRT2, GRIN2B, NMNAT2, TRIM2, KIF5C, KMT2A, ROBO2, ZNF638, PTPRO, TAOK1,
ZBTB37, RUNX1T1, PGAP1, SLC35E2B, ZNF532, CDHR5, SYNGAP1, LDLRAD4, BLCAP, RDH16, SATB2, FUT9, ARHGEF9, FTO, ATAT1, ATP2B4, MAP2, SH3BP5, PLXNA4, SPTAN1, FRY, SESTD1, ZYG11B, MAGI1, NEO1,
PRKCA, TOP2B, TUBA1A, FSTL5, ST8SIA5, ARIH1, RBM5, KSR1, AKR1B15, ZZEF1, SCN3B, EPM2AIP1, DCLK1, DDX39B, YWHAG, AFF4, CFLAR, DDX5, CELF3, HECW1, WSB1, ERC1, TSC1, AKAP6, GNG2,
ANKRD20A19P, NRXN1, AGO4, UBXN7, PARP15, MARCHF4, TNIK, ANK3, MARF1, PHACTR1, CCDC88A, FNBP1L, DTX1, CSRNP3, RAPGEF2, ARID1B, USP32P2, NOL4L, CTNND2, MAPT, LONRF2, KLF7, RC3H2, DLG5, KANSL1,
RUBCN, RTN3, ARID1A, CHD2, DYNC1H1, SLC44A5, SORBS1, SYT4, PBX1, KALRN, PKD1P6, WASH5P, L3MBTL1, FAM168A, C2CD5, FRYL, SMARCA2, EPHA5, TSPYL1, USP34, GRIK2, JAKMIP2, NFIA, EIF4G2, RBSN,
CCSAP, PPM1A, GRIA3, ZSCAN30, ZNF827, FBXL20, GRIA4, FAM241A, GRIK5, BMS1P1, PCLO, EIF4A2, CTNND1, SZT2, USP22, FOXO3, PIP4K2B, SYN3, CREB5, RERE, HERC1, SMARCC2, C11orf87, RNF38, MACF1,
PARP6, NAV3, PRKACB, AGAP2, R3HDM2, OPRM1, NEGR1, ARMCX4, FOXK1, ERVW-1, MYT1L, GLG1, PTPRD, ZMIZ1, KLHL24, TNKS, ZNF417, LENG8, SEZ6L, DCAF8, ARHGAP32, GPR12, TNPO2, GNAO1, TBC1D8,
CLK4, APBA1, PAK3, ASTN1, ALPK1, BICRAL, AKAP11, PJA2, CLVS2, KIF3C, DGKI, SHC4, SLITRK1, LRRC7, UBR2, MAST1, SBF2, KCNQ3, XPR1, RGMB, ANKRD17, RORA, JMY, ZNF154, ESRRG,
TBR1, ERBB4, KCNB1, ACSM2A, SGPL1, ASTN2, SHISA9, RNMT, NLGN2, GNAZ, USP33, MYT1, LDHAL6CP, EHBP1, TUB, FNIP2, PAFAH1B1, LMBR1L, CELSR2, AJAP1, VANGL2, BLOC1S6, NSG2, SLC25A36, CAPS2
